GO term: endoribonuclease inhibitor activity
Species: Bos taurus
Database: Gene Ontology annotations
Description: Binds to and stops, prevents or reduces the activity of endoribonuclease.
Identifier: GO:0060698
Parent terms: is a ribonuclease inhibitor activity
Aspect: molecular function
Evidence codes: IBA biological aspect of ancestor

Genes annotated directly (1):
- TMBIM6 (transmembrane BAX inhibitor motif containing 6): enables, IBA
